# KXD1

Organism: Homo sapiens
Source: miEAA, miRTarBase mature

microRNAs (7):
- hsa-let-7b-5p
- hsa-miR-10a-5p
- hsa-miR-193b-3p
- hsa-miR-378a-5p
- hsa-miR-3940-3p
- hsa-miR-505-5p
- hsa-miR-6807-5p
